Set: PMC3568013-1471-2105-13-128-S6.xls-STK24-Unnamed 1 STK24
Species: Homo sapiens
Database: Enrichr library Rummagene kinases
Study: PMC3568013
Set type: gene sets mined from supplementary tables of open-access papers
Resource: https://rummagene.com/

Genes (108):
- AADAT (aminoadipate aminotransferase)
- AARSD1 (alanyl-tRNA synthetase domain containing 1)
- AASS (aminoadipate-semialdehyde synthase)
- ACY1 (aminoacylase 1)
- AGBL3 (AGBL carboxypeptidase 3)
- AKT3 (AKT serine/threonine kinase 3)
- ALPG (alkaline phosphatase, germ cell)
- ALPI (alkaline phosphatase, intestinal)
- ALPP (alkaline phosphatase, placental)
- APP (amyloid beta precursor protein)
- BMP15 (bone morphogenetic protein 15)
- BRMS1 (BRMS1 transcriptional repressor and anoikis regulator)
- CAD (carbamoyl-phosphate synthetase 2, aspartate transcarbamylase, and dihydroorotase)
- CCT4 (chaperonin containing TCP1 subunit 4)
- CGAS (cyclic GMP-AMP synthase)
- CLEC11A (C-type lectin domain containing 11A)
- CNIH4 (cornichon family member 4)
- CNTN1 (contactin 1)
- CPAP (centrosome assembly and centriole elongation protein)
- CSE1L (chromosome segregation 1 like)
- CTNNA3 (catenin alpha 3)
- CTRL (chymotrypsin like)
- DDHD1 (DDHD domain containing 1)
- DISP1 (dispatched RND transporter family member 1)
- DPPA3 (developmental pluripotency associated 3)
- DPY19L4 (dpy-19 like 4)
- EIF3J (eukaryotic translation initiation factor 3 subunit J)
- EIF5 (eukaryotic translation initiation factor 5)
- EWSR1 (EWS RNA binding protein 1)
- FAM184A (family with sequence similarity 184 member A)
- FAM90A1 (family with sequence similarity 90 member A1)
- FAM90A10 (family with sequence similarity 90 member A10)
- FAM90A12 (family with sequence similarity 90 member A12)
- FAM90A13 (family with sequence similarity 90 member A13)
- FAM90A14 (family with sequence similarity 90 member A14)
- FAM90A15 (family with sequence similarity 90 member A15)
- FAM90A16 (family with sequence similarity 90 member A16)
- FAM90A17 (family with sequence similarity 90 member A17)
- FAM90A18 (family with sequence similarity 90 member A18)
- FAM90A19 (family with sequence similarity 90 member A19)
- FAM90A20 (family with sequence similarity 90 member A20)
- FAM90A22 (family with sequence similarity 90 member A22)
- FAM90A23 (family with sequence similarity 90 member A23)
- FAM90A24 (family with sequence similarity 90 member A24)
- FAM90A26 (family with sequence similarity 90 member A26)
- FAM90A27P (family with sequence similarity 90 member A27, pseudogene)
- FAM90A2P (family with sequence similarity 90 member A2, pseudogene)
- FAM90A5 (family with sequence similarity 90 member A5)
- FAM90A7 (family with sequence similarity 90 member A7)
- FAM90A8 (family with sequence similarity 90 member A8)
- FAM90A9 (family with sequence similarity 90 member A9)
- FBXL4 (F-box and leucine rich repeat protein 4)
- FBXO33 (F-box protein 33)
- GGNBP2 (gametogenetin binding protein 2)
- GTPBP2 (GTP binding protein 2)
- HAUS4 (HAUS augmin like complex subunit 4)
- ITGA5 (integrin subunit alpha 5)
- JHY (junctional cadherin complex regulator)
- KCNK13 (potassium two pore domain channel subfamily K member 13)
- KLHDC7B (kelch domain containing 7B)
- KLHL12 (kelch like family member 12)
- KRT16 (keratin 16)
- LTK (leukocyte receptor tyrosine kinase)
- MASP1 (MBL associated serine protease 1)
- MATN4 (matrilin 4)
- MATR3 (matrin 3)
- MID2 (midline 2)
- MRPL38 (mitochondrial ribosomal protein L38)
- MTHFR (methylenetetrahydrofolate reductase)
- NELFCD (negative elongation factor complex member C/D)
- NKPD1 (NTPase KAP family P-loop domain containing 1)
- OFD1 (OFD1 centriole and centriolar satellite protein)
- PDCD10 (programmed cell death 10)
- PHF1 (PHD finger protein 1)
- PIKFYVE (phosphoinositide kinase, FYVE-type zinc finger containing)
- POGZ (pogo transposable element derived with ZNF domain)
- PPP2CA (protein phosphatase 2 catalytic subunit alpha)
- PPP2R1A (protein phosphatase 2 scaffold subunit Aalpha)
- PPP2R1B (protein phosphatase 2 scaffold subunit Abeta)
- PRDM5 (PR/SET domain 5)
- PSIP1 (PC4 and SRSF1 interacting protein 1)
- PTGES3L-AARSD1 (PTGES3L-AARSD1 readthrough)
- RAPH1 (Ras association (RalGDS/AF-6) and pleckstrin homology domains 1)
- REPS1 (RALBP1 associated Eps domain containing 1)
- RSBN1L (round spermatid basic protein 1 like)
- RUNDC3A (RUN domain containing 3A)
- SDK2 (sidekick cell adhesion molecule 2)
- SHOC1 (shortage in chiasmata 1)
- SLC5A2 (solute carrier family 5 member 2)
- SLMAP (sarcolemma associated protein)
- SSBP1 (single stranded DNA binding protein 1)
- STK24 (serine/threonine kinase 24)
- STRIP1 (striatin interacting protein 1)
- STRIP2 (striatin interacting protein 2)
- STRN (striatin)
- STRN3 (striatin 3)
- STRN4 (striatin 4)
- SYNCRIP (synaptotagmin binding cytoplasmic RNA interacting protein)
- TBC1D15 (TBC1 domain family member 15)
- TFEC (transcription factor EC)
- TINAG (tubulointerstitial nephritis antigen)
- TMEM54 (transmembrane protein 54)
- UBAP2L (ubiquitin associated protein 2 like)
- UBR1 (ubiquitin protein ligase E3 component n-recognin 1)
- USP50 (ubiquitin specific peptidase 50)
- WWP1 (WW domain containing E3 ubiquitin protein ligase 1)
- ZBTB49 (zinc finger and BTB domain containing 49)
- ZNF335 (zinc finger protein 335)
